Anemonia viridis: curated Gene Ontology annotations
Source: UniProt-GOA
Evidence codes: EXP inferred from experiment

extracellular region (cellular component, GO:0005576)
- P0DN15 (U-actitoxin-Avd3n): located in, EXP PMID:35200669
